Disease: combined pituitary hormone deficiency 2
Species: Caenorhabditis elegans
Database: Alliance of Genome Resources disease annotations
Description: A combined pituitary hormone deficiency that has material basis in homozygous or compound heterozygous mutation in the PROP1 gene on chromosome 5q35.
Identifier: DOID:0061020
Synonyms: ateliotic dwarfism with hypogonadism; combined pituitary hormone deficiency type 2; CPHD2; Hanhart dwarfism; pituitary dwarfism III
Parent terms: is a autosomal recessive disease; is a combined pituitary hormone deficiency
Evidence codes: IEA electronic annotation

Associated genes (1):
- unc-42 (Homeobox protein unc-42): implicated via orthology, IEA based on PROP1 (Hsa)
